Curated Gene Ontology annotations of one organism
Evidence codes: EXP inferred from experiment; IDA direct assay; IEP expression pattern; IMP mutant phenotype; ISS sequence or structural similarity

cytoplasm (cellular component, GO:0005737)
- CNMT ((S)-coclaurine N-methyltransferase): located in, EXP PMID:16813579

cytosol (cellular component, GO:0005829)
- COR1.1 (NADPH-dependent codeinone reductase 1-1): located in, IDA PMID:11079569
- COR1.5 (NADPH-dependent codeinone reductase 1-5): located in, IDA PMID:11079569
- COR1.3 (NADPH-dependent codeinone reductase 1-3): located in, IDA PMID:11079569
- COR1.2 (NADPH-dependent codeinone reductase 1-2): located in, IDA PMID:11079569
- COR1.4 (NADPH-dependent codeinone reductase 1-4): located in, IDA PMID:11079569

endoplasmic reticulum (cellular component, GO:0005783)
- CYP80B3 ((S)-N-methylcoclaurine 3'-hydroxylase isozyme 1): located in, IDA PMID:15849302

endoplasmic reticulum membrane (cellular component, GO:0005789)
- NCS2 (S-norcoclaurine synthase 2): located in, EXP PMID:21037103

vacuolar membrane (cellular component, GO:0005774)
- NCS2: located in, EXP PMID:21037103

(RS)-norcoclaurine 6-O-methyltransferase activity (molecular function, GO:0030786)
- 6OMT ((RS)-norcoclaurine 6-O-methyltransferase): enables, EXP PMID:14675446

(S)-canadine synthase activity (molecular function, GO:0047056)
- CYP719A21 ((S)-canadine synthase CYP719A21): enables, EXP PMID:24316226; enables, EXP PMID:27378283

(S)-coclaurine-N-methyltransferase activity (molecular function, GO:0030794)
- CNMT: enables, IMP PMID:22725256

(S)-norcoclaurine synthase activity (molecular function, GO:0050474)
- NCS1 (S-norcoclaurine synthase 1): enables, IDA PMID:11722126; enables, EXP PMID:15925393
- NCS2: enables, IDA PMID:11722126; enables, EXP PMID:15925393

(S)-scoulerine 9-O-methyltransferase activity (molecular function, GO:0030777)
- OMT2B (Probable scoulerine-9-O-methyltransferase OMT2B): enables, ISS
- SOMT3 (Scoulerine-9-O-methyltransferase 3): enables, EXP PMID:22535422
- OMT3B (Probable scoulerine-9-O-methyltransferase OMT3B): enables, ISS
- SOMT1 (Scoulerine-9-O-methyltransferase 1): enables, EXP PMID:22535422; enables, EXP PMID:22653730
- SOMT2 (Scoulerine-9-O-methyltransferase 2): enables, EXP PMID:22535422

(S)-tetrahydroprotoberberine N-methyltransferase activity (molecular function, GO:0030782)
- PODA (Protopine O-dealkylase): enables, EXP PMID:23928311

1,2-dehydroreticulinium reductase (NADPH) activity (molecular function, GO:0047128)
- STORR (Bifunctional protein STORR): enables, EXP PMID:26113639

3'-hydroxy-N-methyl-(S)-coclaurine 4'-O-methyltransferase activity (molecular function, GO:0030784)
- 4'OMT2 (3'-hydroxy-N-methyl-(S)-coclaurine 4'-O-methyltransferase 2): enables, EXP PMID:16034588

N-methylcoclaurine 3'-monooxygenase activity (molecular function, GO:0050593)
- CYP80B3: enables, IMP PMID:22725256

NADP binding (molecular function, GO:0050661)
- SALR (Salutaridine reductase): enables, IDA PMID:16968522

O-methyltransferase activity (molecular function, GO:0008171)
- 7OMT ((R,S)-reticuline 7-O-methyltransferase): enables, IDA PMID:14675446
- 6OMT: enables, IDA PMID:14675446

S-adenosyl-L-methionine:(S)-corytuberine-N-methyltransferase activity (molecular function, GO:0102964)
- RNMT (Reticuline N-methyltransferase): enables, EXP PMID:27634038

carbon-oxygen lyase activity (molecular function, GO:0016835)
- THS1 (Thebaine synthase 1): enables, IMP PMID:29807982
- THS2 (Thebaine synthase 2): enables, IMP PMID:29807982

codeine O-demethylase activity (molecular function, GO:0102805)
- CODM (Codeine O-demethylase): enables, IDA PMID:20228795; enables, EXP PMID:22098111; enables, EXP PMID:29779229

codeinone reductase (NADPH) activity (molecular function, GO:0047036)
- COR1.1: enables, IDA PMID:10417697; enables, IDA PMID:29779229; enables, EXP PMID:22098111
- COR1.5: enables, IDA PMID:29779229; enables, EXP PMID:22098111
- COR1.3: enables, IDA PMID:10417697; enables, IDA PMID:29779229; enables, EXP PMID:22098111
- COR2 (Non-functional NADPH-dependent codeinone reductase 2): NOT enables, IDA PMID:10417697
- COR1.2: enables, IDA PMID:10417697; enables, IDA PMID:29779229; enables, EXP PMID:22098111
- COR1.4: enables, IDA PMID:10417697; enables, IDA PMID:29779229; enables, EXP PMID:22098111

identical protein binding (molecular function, GO:0042802)
- 7OMT: enables, IDA PMID:14675446
- 6OMT: enables, IDA PMID:14675446

methyltetrahydroprotoberberine 14-monooxygenase activity (molecular function, GO:0047084)
- CYP82N4 (Methyltetrahydroprotoberberine 14-monooxygenase): enables, IDA PMID:23313486

methyltransferase activity (molecular function, GO:0008168)
- SOMT1: enables, IDA PMID:22535422; enables, IDA PMID:29610307

oxidoreductase activity (molecular function, GO:0016491)
- COR1.1: enables, IDA PMID:10417697
- COR1.3: enables, IDA PMID:10417697
- COR1.2: enables, IDA PMID:10417697
- COR1.4: enables, IDA PMID:10417697

oxidoreductase activity, acting on paired donors, with oxidation of a pair of donors resulting in the reduction of molecular oxygen to two molecules of water (molecular function, GO:0016717)
- STORR: enables, IDA PMID:26113639

oxidoreductase activity, acting on the CH-NH group of donors, NAD or NADP as acceptor (molecular function, GO:0016646)
- STORR: enables, IDA PMID:26113639

protein homodimerization activity (molecular function, GO:0042803)
- THS1: enables, IDA PMID:29807982
- THS2: enables, IDA PMID:29807982

salutaridine reductase (NADPH) activity (molecular function, GO:0047037)
- SALR: enables, IDA PMID:16968522; enables, EXP PMID:19648114; enables, EXP PMID:22098111

salutaridine synthase activity (molecular function, GO:0047055)
- CYP719B1 (Salutaridine synthase): enables, IDA PMID:19567876; enables, EXP PMID:22098111

salutaridinol 7-O-acetyltransferase activity (molecular function, GO:0047180)
- SALAT (Salutaridinol 7-O-acetyltransferase): enables, EXP PMID:11404355; enables, EXP PMID:22098111

tetrahydrocolumbamine 2-O-methyltransferase activity (molecular function, GO:0030762)
- SOMT1: enables, EXP PMID:22535422

thebaine 6-O-demethylase activity (molecular function, GO:0102802)
- CODM: enables, EXP PMID:20228795
- T6ODM (Thebaine 6-O-demethylase): enables, IDA PMID:20228795; enables, EXP PMID:22098111; enables, EXP PMID:23928311

tyrosine decarboxylase activity (molecular function, GO:0004837)
- TYDC (Tyrosine decarboxylase): enables, EXP PMID:23204519

(S)-reticuline biosynthetic process (biological process, GO:1901012)
- CYP80B3: involved in, IMP PMID:22725256
- CNMT: involved in, IMP PMID:22725256

alkaloid biosynthetic process (biological process, GO:0009821)
- 7OMT: involved in, IDA PMID:14675446
- 6OMT: involved in, IDA PMID:14675446

alkaloid metabolic process (biological process, GO:0009820)
- THS1: involved in, IMP PMID:29807982
- THS2: involved in, IMP PMID:29807982

benzyl isoquinoline alkaloid biosynthetic process (biological process, GO:0009708)
- SOMT1: involved in, IDA PMID:22653730; involved in, IDA PMID:22535422; involved in, IDA PMID:29610307

codeine metabolic process (biological process, GO:2001291)
- COR1.3: involved in, IDA PMID:29779229

isoquinoline alkaloid biosynthetic process (biological process, GO:0033075)
- CYP82N4: involved in, IDA PMID:23313486

morphine biosynthetic process (biological process, GO:0097295)
- CODM: involved in, IDA PMID:20228795
- CYP719B1: involved in, IDA PMID:19567876
- STORR: involved in, IMP PMID:26113639
- T6ODM: involved in, IDA PMID:20228795
- SALR: involved in, IEP PMID:16968522

morphine metabolic process (biological process, GO:0071272)
- COR1.3: involved in, IDA PMID:29779229

response to molecule of fungal origin (biological process, GO:0002238)
- CYP80B3: involved in, IDA PMID:15849302
- CNMT: involved in, IDA PMID:12946416

response to wounding (biological process, GO:0009611)
- CNMT: involved in, IDA PMID:12946416

Organism: Papaver somniferum
